Organism: Mus musculus
Source: Enrichr library MGI Mammalian Phenotype Level 4 2024
Set type: genes associated with a phenotype
Resource: http://www.informatics.jax.org/

Genes (16):
- Cpne7 (copine VII)
- Pax9 (paired box 9)
- Notum (notum palmitoleoyl-protein carboxylesterase)
- Tnn (tenascin N)
- Ano5 (anoctamin 5)
- Fam20c (FAM20C, golgi associated secretory pathway kinase)
- Itga11 (integrin alpha 11)
- Postn (periostin, osteoblast specific factor)
- Wnt10a (WNT family member 10A)
- Grem2 (gremlin 2, DAN family BMP antagonist)
- Dmp1 (dentin matrix protein 1)
- Sp6 (trans-acting transcription factor 6)
- Runx2 (runt related transcription factor 2)
- Ssu2 (ssu-2 homolog)
- Nfic (nuclear factor I/C)
- Dspp (dentin sialophosphoprotein)

Set: Abnormal Dentin Morphology MP:0002818
